Disease: Developmental Disease
Species: Mus musculus
Database: Rat Genome Database disease ontology annotations
Description: Mental or physical disorders that usually manifest during the equivalent of human childhood or teenage years.
Identifier: DOID:9008582
Synonyms: developmental disorder; development diseases
Parent terms: is a disease
Child terms with annotated genes: Yoon-Bellen neurodevelopmental syndrome (1); bone development disease (1483); fetal akinesia deformation sequence syndrome (29); congenital heart disease (1027); congenital structural myopathy (57); Congenital, Hereditary, and Neonatal Diseases and Abnormalities (7180); RAUCH-STEINDL SYNDROME (1); Neurodevelopmental Disorders (3199); VISS syndrome (1); Language Development Disorders (138); RADIO-TARTAGLIA SYNDROME (1); Thrombocytopenia 8 (1)
Further genes annotated only to more specific terms: 7587
Evidence codes: IMP mutant phenotype; ISO sequence orthology

Genes annotated directly (145):
- Abl1 (Abl proto-oncogene 1, non-receptor tyrosine kinase): ISO from ClinVar PMID:25741868
- Adnp (activity-dependent neuroprotective protein): ISO from ClinVar PMID:25741868
- Ankrd11 (ankyrin repeat domain 11): ISO from ClinVar PMID:21782149
- Ap4e1 (adaptor-related protein complex AP-4, epsilon 1): ISO from ClinVar PMID:25741868
- Arfgef1 (ARF guanine nucleotide exchange factor 1): ISO from ClinVar PMID:25741868
- Arid1b (AT-rich interaction domain 1B): ISO from ClinVar PMID:25741868
- Arid2 (AT-rich interaction domain 2): ISO from ClinVar PMID:25741868
- Ash1l (ASH1 like histone lysine methyltransferase): ISO from ClinVar PMID:25741868
- Asxl2 (ASXL transcriptional regulator 2): ISO from ClinVar PMID:25741868
- Atad5 (ATPase family, AAA domain containing 5): susceptibility, IMP PMID:21901109
- Atp6v1a (ATPase, H+ transporting, lysosomal V1 subunit A): ISO from ClinVar PMID:25741868
- Atrx (ATRX, chromatin remodeler): ISO from ClinVar PMID:25741868
- Auts2 (autism susceptibility candidate 2): ISO from ClinVar PMID:25741868
- Bcl11a (BCL11 transcription factor A): ISO from ClinVar PMID:25741868
- Bicra (BRD4 interacting chromatin remodeling complex associated protein): ISO from ClinVar PMID:25741868
- Bmpr2 (bone morphogenetic protein receptor type 2): ISO from ClinVar PMID:25741868
- Brd4 (bromodomain containing 4): ISO from ClinVar PMID:25741868
- Brpf1 (bromodomain and PHD finger containing, 1): ISO from ClinVar PMID:25741868
- Cacna1e (calcium channel, voltage-dependent, R type, alpha 1E subunit): ISO from ClinVar PMID:25741868
- Cacna1g (calcium channel, voltage-dependent, T type, alpha 1G subunit): ISO from ClinVar PMID:25741868
- Calu (calumenin): ISO from ClinVar PMID:25741868
- Camk2b (calcium/calmodulin-dependent protein kinase II, beta): ISO from ClinVar PMID:25741868
- Camta1 (calmodulin binding transcription activator 1): ISO from ClinVar PMID:25741868
- Cask (calcium/calmodulin dependent serine protein kinase): ISO from ClinVar PMID:25741868
- Chd2 (chromodomain helicase DNA binding protein 2): ISO from ClinVar PMID:25741868
- Chd3 (chromodomain helicase DNA binding protein 3): ISO from ClinVar PMID:25741868
- Chd7 (chromodomain helicase DNA binding protein 7): ISO from ClinVar PMID:25741868
- Chd8 (chromodomain helicase DNA binding protein 8): ISO from ClinVar PMID:25741868
- Cltc (clathrin heavy chain): ISO from ClinVar PMID:25741868
- Coq4 (coenzyme Q4): ISO from ClinVar PMID:25741868
- Csnk2a1 (casein kinase 2, alpha 1 polypeptide): ISO from ClinVar PMID:11574463
- Ctnnb1 (catenin beta 1): ISO from ClinVar PMID:23033978
- Ctsf (cathepsin F): ISO from ClinVar PMID:25741868
- Cux1 (cut-like homeobox 1): ISO from ClinVar PMID:25741868
- Deaf1 (DEAF1, transcription factor): ISO from ClinVar PMID:25741868
- Depdc5 (DEP domain containing 5): ISO from ClinVar PMID:25741868
- Dnm1 (dynamin 1): ISO from ClinVar PMID:25741868
- Dpf2 (double PHD fingers 2): ISO from ClinVar PMID:25741868
- Ebp (EBP cholestenol delta-isomerase): ISO from ClinVar PMID:25741868
- Eef1a2 (eukaryotic translation elongation factor 1 alpha 2): ISO from ClinVar PMID:25741868
- Ergic3 (ERGIC and golgi 3): ISO from ClinVar
- Fbxo11 (F-box protein 11): ISO from ClinVar PMID:25741868
- Fign (fidgetin): ISO from ClinVar PMID:25741868
- Foxp1 (forkhead box P1): ISO from ClinVar PMID:25741868
- Ggnbp2 (gametogenetin binding protein 2): ISO from ClinVar PMID:25741868
- Gli2 (GLI-Kruppel family member GLI2): ISO from ClinVar PMID:25741868
- Gnai1 (G protein subunit alpha i1): ISO from ClinVar PMID:25741868
- Grik2 (glutamate receptor, ionotropic, kainate 2 (beta 2)): ISO from ClinVar PMID:25741868
- Grin2b (glutamate receptor, ionotropic, NMDA2B (epsilon 2)): ISO from ClinVar PMID:25741868
- Grin2d (glutamate receptor, ionotropic, NMDA2D (epsilon 4)): ISO from ClinVar PMID:25741868
- H1f4 (H1.4 linker histone, cluster member): ISO from ClinVar PMID:25741868
- Hdac5 (histone deacetylase 5): ISO from ClinVar PMID:25741868
- Hecw2 (HECT, C2 and WW domain containing E3 ubiquitin protein ligase 2): ISO from ClinVar PMID:25741868
- Il1rapl1 (interleukin 1 receptor accessory protein-like 1): ISO from ClinVar PMID:25741868
- Iqsec1 (IQ motif and Sec7 domain 1): ISO from ClinVar PMID:25741868
- Kansl1 (KAT8 regulatory NSL complex subunit 1): ISO from ClinVar PMID:25741868
- Kcnh1 (potassium voltage-gated channel, subfamily H (eag-related), member 1): ISO from ClinVar PMID:25741868
- Kcnk9 (potassium channel, subfamily K, member 9): ISO from ClinVar PMID:25741868
- Kcnq3 (potassium voltage-gated channel, subfamily Q, member 3): ISO from ClinVar PMID:25741868
- Kdm3b (KDM3B lysine (K)-specific demethylase 3B): ISO from ClinVar PMID:25741868
- Kdm4b (lysine (K)-specific demethylase 4B): ISO from ClinVar PMID:25741868
- Kdm5b (lysine demethylase 5B): ISO from ClinVar PMID:25741868
- Kdm5c (lysine demethylase 5C): ISO from ClinVar PMID:25741868
- Kdm6b (KDM1 lysine (K)-specific demethylase 6B): ISO from ClinVar PMID:25741868
- Kif11 (kinesin family member 11): ISO from ClinVar PMID:25741868
- Kif1a (kinesin family member 1A): ISO from ClinVar PMID:25741868
- Kirrel3 (kirre like nephrin family adhesion molecule 3): ISO from ClinVar PMID:25741868
- Kmt2a (lysine (K)-specific methyltransferase 2A): ISO from ClinVar PMID:25741868
- Lama5 (laminin, alpha 5): ISO from ClinVar PMID:25741868
- Lrp1 (low density lipoprotein receptor-related protein 1): ISO from ClinVar PMID:25741868
- Magel2 (MAGE family member L2): ISO from ClinVar PMID:25741868
- Magt1 (magnesium transporter 1): ISO from ClinVar
- Mapk8ip3 (mitogen-activated protein kinase 8 interacting protein 3): ISO from ClinVar PMID:25741868
- Mark2 (MAP/microtubule affinity regulating kinase 2): ISO from ClinVar PMID:25741868
- Mecp2 (methyl CpG binding protein 2): ISO from ClinVar PMID:25741868
- Med12l (mediator complex subunit 12-like): ISO from ClinVar PMID:25741868
- Med13 (mediator complex subunit 13): ISO from ClinVar PMID:25741868
- Mmp15 (matrix metallopeptidase 15): ISO from ClinVar PMID:25741868
- Myh10 (myosin, heavy polypeptide 10, non-muscle): ISO from ClinVar PMID:25741868
- Myrf (myelin regulatory factor): ISO from ClinVar PMID:25741868
- Naa15 (N(alpha)-acetyltransferase 15, NatA auxiliary subunit): ISO from ClinVar PMID:25741868
- Nalcn (sodium leak channel, non-selective): ISO from ClinVar PMID:25741868
- Nbea (neurobeachin): ISO from ClinVar PMID:25741868
- Nedd4l (neural precursor cell expressed, developmentally down-regulated gene 4-like): ISO from ClinVar PMID:25741868
- Nefl (neurofilament, light polypeptide): ISO from ClinVar PMID:12477167
- Nr4a2 (nuclear receptor subfamily 4, group A, member 2): ISO from ClinVar PMID:25741868
- Ntrk2 (neurotrophic tyrosine kinase, receptor, type 2): ISO from ClinVar PMID:23512795
- Nup214 (nucleoporin 214): ISO from ClinVar PMID:25741868
- Pax6 (paired box 6): ISO from ClinVar PMID:25741868
- Phf12 (PHD finger protein 12): ISO from ClinVar PMID:25741868
- Phf6 (PHD finger protein 6): ISO from ClinVar PMID:25741868
- Phip (pleckstrin homology domain interacting protein): ISO from ClinVar PMID:25741868
- Polr2a (polymerase (RNA) II (DNA directed) polypeptide A): ISO from ClinVar PMID:25741868
- Ppp3ca (protein phosphatase 3, catalytic subunit, alpha isoform): ISO from ClinVar PMID:25741868
- Prpf8 (pre-mRNA processing factor 8): ISO from ClinVar PMID:25741868
- Prr12 (proline rich 12): ISO from ClinVar PMID:25741868
- Ptchd1 (patched domain containing 1): ISO from ClinVar PMID:25741868
- Rab39b (RAB39B, member RAS oncogene family): ISO from ClinVar PMID:25741868
- Rac1 (Rac family small GTPase 1): ISO from ClinVar PMID:25741868
- Rai1 (retinoic acid induced 1): ISO from ClinVar PMID:25741868
- Ralgapb (Ral GTPase activating protein, beta subunit (non-catalytic)): ISO from ClinVar PMID:25741868
- Rere (arginine glutamic acid dipeptide (RE) repeats): ISO from ClinVar PMID:25741868
- Rfx3 (regulatory factor X, 3 (influences HLA class II expression)): ISO from ClinVar PMID:25741868
- Satb2 (special AT-rich sequence binding protein 2): ISO from ClinVar PMID:25741868
- Scn2a (sodium channel, voltage-gated, type II, alpha): ISO from ClinVar PMID:25741868
- Scn8a (sodium channel, voltage-gated, type VIII, alpha): ISO from ClinVar PMID:28492532
- Setbp1 (SET binding protein 1): ISO from ClinVar PMID:25741868
- Setd1a (SET domain containing 1A): ISO from ClinVar PMID:25741868
- Setd2 (SET domain containing 2): ISO from ClinVar PMID:25741868
- Slc2a1 (solute carrier family 2 (facilitated glucose transporter), member 1): ISO from ClinVar PMID:19630075
- Slc6a8 (solute carrier family 6 (neurotransmitter transporter, creatine), member 8): ISO from ClinVar PMID:25741868
- Smarca2 (SWI/SNF related BAF chromatin remodeling complex subunit ATPase 2): ISO from ClinVar PMID:25741868
- Smarcb1 (SWI/SNF related BAF chromatin remodeling complex subunit B1): ISO from ClinVar PMID:10521299
- Sms (spermine synthase): ISO from ClinVar PMID:25741868
- Son (Son DNA binding protein): ISO from ClinVar PMID:25741868
- Sos2 (SOS Ras/Rho guanine nucleotide exchange factor 2): ISO from ClinVar PMID:25741868
- Sox5 (SRY (sex determining region Y)-box 5): ISO from ClinVar PMID:25741868
- Sox6 (SRY (sex determining region Y)-box 6): ISO from ClinVar PMID:25741868
- Spen (spen family transcription repressor): ISO from ClinVar PMID:25741868
- Sptbn1 (spectrin beta, non-erythrocytic 1): ISO from ClinVar PMID:25741868
- Srcap (Snf2-related CREBBP activator protein): ISO from ClinVar PMID:25741868
- Ssbp3 (single-stranded DNA binding protein 3): ISO from ClinVar PMID:25741868
- Suz12 (SUZ12 polycomb repressive complex 2 subunit): ISO from ClinVar PMID:25741868
- Tcf12 (transcription factor 12): ISO from ClinVar PMID:25741868
- Tcf20 (transcription factor 20): ISO from ClinVar PMID:25741868
- Tcf4 (transcription factor 4): ISO from ClinVar PMID:25741868
- Tctn1 (tectonic family member 1): ISO from ClinVar PMID:25741868
- Tet3 (tet methylcytosine dioxygenase 3): ISO from ClinVar PMID:25741868
- Tgfb3 (transforming growth factor, beta 3): ISO from ClinVar PMID:23824657
- Tlk2 (tousled-like kinase 2 (Arabidopsis)): ISO from ClinVar PMID:25741868
- Tnrc6b (trinucleotide repeat containing 6b): ISO from ClinVar PMID:25741868
- Trio (triple functional domain (PTPRF interacting)): ISO from ClinVar PMID:25741868
- Trip12 (thyroid hormone receptor interactor 12): ISO from ClinVar PMID:25741868
- Trp53bp1 (transformation related protein 53 binding protein 1): ISO from ClinVar PMID:25741868
- Trrap (transformation/transcription domain-associated protein): ISO from ClinVar PMID:25741868
- Tubb2a (tubulin, beta 2A class IIA): ISO from ClinVar PMID:25741868
- Tubb3 (tubulin, beta 3 class III): ISO from ClinVar PMID:25741868
- Ube4b (ubiquitination factor E4B): ISO from ClinVar PMID:25741868
- Ubr4 (ubiquitin protein ligase E3 component n-recognin 4): ISO from ClinVar PMID:25741868
- Upf1 (UPF1 RNA helicase and ATPase): ISO from ClinVar PMID:25741868
- Usp9x (ubiquitin specific peptidase 9, X chromosome): ISO from ClinVar PMID:25741868
- Wdr26 (WD repeat domain 26): ISO from ClinVar PMID:25741868
- Wdr45 (WD repeat domain 45): ISO from ClinVar PMID:25741868
- Zfhx3 (zinc finger homeobox 3): ISO from ClinVar PMID:25741868
- Zmiz1 (zinc finger, MIZ-type containing 1): ISO from ClinVar PMID:25741868
